Organism: Homo sapiens
Source: Harmonizome
Sets of proteins targeted by drugs by data aggregation

## TG6-129
Genes: PTGIR, PTGDR, PTGER4, PTGER2

## ANTI-HBEGF MONOCLONAL ANTIBODY U3-1565
Genes: HBEGF

## 2'H,4H-[2,5'-BICHROMEN]-4-ONE
Genes: CYP1B1

## ASP-4058
Genes: S1PR5, S1PR1

## CURCUMIN PYRAZOLE
Genes: PTGES, MMP9, PTGS1, PTGS2

## GANTACURIUM CHLORIDE
Genes: CHRNA4

## BMS-191011
Genes: KCNMA1, CYP2C19, CYP1A2

## [18F]FLUORORASAGILINE
Genes: MAOB

## COMPOUND 11D [DOI: 10.1039/C0MD00194E]
Genes: CDC42BPA, ROCK2

## ENOXAPARIN SODIUM
Genes: SERPINC1, F2

## AV-412
Genes: ERBB2, EGFR

## COMPOUND 17 [WO2024240153]
Genes: NLRP3

## EPOPROSTENOL
Genes: PTGIR, PTGER1, PTGER4

## QUINETHAZONE
Genes: SLC12A3

## AMG-208
Genes: MET

## LCK INHIBITOR
Genes: LCK

## LINACLOTIDE
Genes: GUCY2C

## ZOPTARELIN DOXORUBICIN
Genes: GNRHR

## C-MET INHIBITOR AMG 337
Genes: MET

## COMPOUND 9N [PMID: 18752940]
Genes: HCAR2

## TICLOPIDINE HYDROCHLORIDE
Genes: P2RY12, KDM4E

## PIK-75
Genes: PRKDC, PIK3CD, PIK3CB, PIK3CG, PIK3CA

## COMPOUND 16D [PMID: 36573286]
Genes: CFTR

## COMPOUND 26 [PMID: 21733693]
Genes: NCOA1

## 2(R)-MECAMYLAMINE
Genes: CYP2C9, CYP1A2, CYP2D6, CYP3A4

## MACROPHAGE STIMULATING PROTEIN 1
Genes: MST1R

## RYANODINE
An insecticide alkaloid isolated from South American plant Ryania speciosa. (Chemical Entities of Biological Interest Ontology, CHEBI_8925)
Genes: RYR1, RYR3, RYR2

## MACIMORELIN
Genes: GHSR, GHRL

## TAMIBAROTENE
A tetralin that has formula C22H25NO3. (Chemical Entities of Biological Interest Ontology, CHEBI_32181)
Genes: PML, RARB, RARA, RARG

## PARP-1/2 INHIBITOR ABT-767
Genes: PARP1


Collection: DGIdb Drug Targets 2026
